# GOMF_FUCOSYLTRANSFERASE_ACTIVITY

Organism: Mus musculus
Source: MSigDB 2026.2.Mm, GO molecular function

fucosyltransferase activity

Members (11):
Sec1 Fut1 Pofut2 Fut8 Fut2 Pofut3 Pofut1 Pofut4 Fut4 Fut7 Fut9

Exact source: GO:0008417
